# ZNF607 (zinc finger protein 607)

Organism: Homo sapiens
Source: ChIP-Atlas target genes
Method: ChIP-seq peaks within 1 kb of the transcription start site, averaged over public experiments; at most 1,000 genes are listed

Genes ranked by mean peak score (1000):
NPAS4, IQSEC3, XKR7, HTR5A, INSM2, CPLX2, RAB37, CHGB, BARHL1, GLRA1, CELSR3, RANBP3, L1CAM, MTRNR2L2, LHFPL5, PTPRS, MAPK8IP2, H4C12, NTSR2, CCDC92B, CDIP1, HEMK2, RNF130, SNAP25, MTRNR2L8,
KATNA1, EPHA10, IKZF3, SCRT2, CHRNB2, PMS2, AIMP2, KDM3A, HPCA, SRRM3, SLC7A6OS, PRMT7, SCRT1, ENOSF1, UNC80, RFC1, ABCC6, GCFC2, TIGD1, EIF4E2, NPPB, HBQ1, HES3, LEMD3, MMP24,
SLC39A3, RBM28, GDAP1L1, EVI5, KCNK12, CYB5R4, SLC25A10, HDAC2, H4C11, OGDHL, CMTR2, STMN3, SEZ6, VWC2L, UBE2Q1, KLF11, PTDSS1, MTERF3, DHDDS, RRP1B, HSF2BP, NOC3L, DNAJC6, VGF, RABGGTA,
CHRM4, ANK1, DTD2, AATF, ANKRD36C, RMND5A, PTP4A2, STK25, ANKRD36, PCNA, USP14, EXD1, CHP1, MARCHF4, SST, HEATR5A, STX16, SPOP, LRRC59, SCFD1, PET117, KAT14, ZSCAN30, MFF, HECTD1,
MED23, GTF3A, WTAP, SOD2, NSUN5, DIABLO, ODC1, SEZ6L2, NEURL2, CTSA, ASPHD1, COPS6, URGCP, UBE2D4, MIPOL1, NUF2, E2F6, PGRMC2, SVOP, SCGN, SLC25A21, ARFGAP3, NPRL2, FANCL, CYB561D2,
GRM1, BCL7B, PIK3R3, HDAC4, LAMP1, UTP11, SLC12A5, TMEM106B, MTHFS, ABCA3, WDR36, DCP1A, NRSN1, EFCAB13, PTPRN, RPL31, PHF1, MTF2, HMGA1, SAYSD1, LRP2BP, CERS6, ANKRD37, PMVK, FAM227B,
DTWD1, TPH2, NCOA5, LUC7L, RBM18, MRRF, AKAP10, ATIC, ZNF84, TBC1D13, SRP19, ZFYVE27, PGBD5, AKAIN1, AIP, ANAPC11, ALYREF, KCTD5, ZFR, TSPAN10, NSFL1C, NPLOC4, FMNL3, GJA10, POLE4,
ZCCHC7, TMEM186, PMM2, USPL1, HMGB1, AGPS, MARCHF7, MOB4, DPY19L4, RAD50, ZNF451, GTF3C3, USP37, CNOT9, SLC44A1, TOMM34, EPM2A, EBAG9, SPAG4, PLEKHM3, LMCD1, NDUFAF5, GRIA2, ESF1, CEP295,
NFAT5, CCNL1, GATAD2A, VRK2, PEX3, ADAT2, DNAJC11, SCAF11, GPR158, CHGA, VPS29, RAD9B, PLD6, GINS1, ACTL6B, KANSL3, CCDC88A, CASC3, IPO4, CCDC83, MIA2, RANBP2, MTHFD1, ZCCHC3, TCAIM,
CKLF-CMTM1, CKLF, SP5, NHLRC1, STX18, PDE4C, COPS7A, BICDL1, SLBP, RAB4A, SCAND1, KCNH6, THUMPD2, HS3ST2, TTPAL, TMX3, CCDC102B, MRPL38, SLC25A13, ARL6IP1, NET1, CNPY3, GPCPD1, CDC16, TMEM242,
LDHA, TINF2, TIPIN, NBPF1, TSEN15, NRL, TRIM44, ENO1, DDX1, PHF3, NME1-NME2, NME1, MRPL3, CPQ, ZSWIM7, TTC19, TASOR, VDAC3, ZNF23, RSPH3, THAP5, DNAJB9, NCOA3, GDI2, CLN5,
ANKAR, UBAP2L, LTAP1, ZC3H6, XKR9, LACTB2, ZNF292, XRN2, FILIP1L, WDR35, SCAPER, PRMT5, TCFL5, PUM2, DBI, C2orf76, SYP, RBM12, CPNE1, MLLT1, COPS8, VARS2, TUBGCP3, CSE1L, SEC24A,
HES6, CNPPD1, THNSL1, SF3A2, PLEKHJ1, CSTF1, AURKA, WDSUB1, LTV1, MTIF2, HAAO, GCA, BRMS1L, TRIP4, SGTA, EIF4A3, BAIAP2, TENT4A, SUPT3H, SNRPB2, PODXL2, GRM2, TOMM5, FOXRED2, ANO10,
ABHD5, ZNF783, LAP3, ATRN, MRPL40, HIRA, NOL7, LRRC37A3, DYNLT2, ERMARD, CPSF1, POLR3E, KRI1, SNRPB, IRF9, GMCL1, AKR1A1, SLC25A36, NME6, ABCF1, H4C3, DR1, ATP5F1E, WASHC2C, ARHGDIA,
GOPC, NAGK, CBFA2T2, METTL9, TSEN54, SMAD5, SCAMP5, CASKIN2, CDK5RAP1, DHRS4L2, SYNDIG1L, AARS2, FRA10AC1, PSMF1, FAM120B, DCAF11, ITPRID2, GTF2H2C_2, GTF2H2C, TMEM181, SPRYD4, GORASP2, ESYT3, EIF2B3, STK4,
EML4, CALM1, EXOC2, IFT38, ACTR3, TBCD, POLR2C, MLH3, DNAH14, MRPL58, LATS1, H4C15, H4C14, RMDN2, PSMD3, RIOK2, LACC1, CCDC122, CCDC107, MAPK8, CCNC, OXSM, NGLY1, FAN1, PEDS1-UBE2V1,
PEDS1, G2E3, WASHC4, TARS3, MRPL45, EEF2K, RTF2, TRMT6, SNRPD1, PCNX4, MCM8, ZNF843, LDAH, FITM2, CDCA7, CTNNB1, CRLS1, THUMPD3, RAD54L2, G6PC3, SNF8, DCAF10, ACAD9, GZF1, KIAA1958,
DDX56, HSDL2-AS1, ACBD6, CTR9, AP3B2, ZNF425, ZNF398, RBM45, PRKRA, PJVK, MSL2, PPP1R3C, PNPT1, MC1R, HLCS, TRIM67, MAP1LC3B, FBXO31, BPTF, TBC1D15, MED31, GXYLT1, CCDC66, C17orf100, PLEKHG4,
NUP54, SURF6, UGGT1, NID1, PYCR1, XYLB, CPNE4, CNTRL, C5, NABP1, ZNF354B, CDC73, RIOK1, CAGE1, TRPC4AP, STARD9, OSBPL8, MAPK6, CIMIP6, PBLD, MTHFD2, HNRNPH3, UBE2D3, SRP68, EIF2D,
CISD2, TRIM33, PSMA1, PDE3B, NOP14, HIBCH, GRK4, LRP6, HDDC2, ROMO1, NFS1, MRTFB, ZFP1, MAP2K2, ZNG1E, ZNG1C, JRKL, CCDC82, USP4, GTF2H2, ZNF473, VRK3, SGF29, NANP, ZNF337,
FOXJ3, RNASEH1, PRKDC, MCM4, NOB1, STAT3, SLF2, PPP3R1, PAQR4, DDX18, ACSL3, SLX4IP, SARAF, RWDD1, FOXN2, ERLEC1, CTDSPL, ASB3, WFDC3, MPHOSPH10, MCEE, DNTTIP1, PCMTD2, MRPL39, FAM228B,
ZFPM1, STT3B, KAT5, PRRC2B, PDE1C, PAQR7, RBSN, ESCO1, TRIM37, LAMTOR5, TMEM14B, SF3A3, SEC23A, NMS, ATR, CLCN7, ASCC3, TM9SF1, HRH3, MRPL44, ATP6V1B2, YTHDF1, RUSF1, PKIG, NR1D1,
ADK, RPL37, PYGB, PLOD1, OLA1, GDAP1, COMMD2, NFE2L2, HM13, CLK1, GPR6, FAM162A, MIX23, ZBTB9, PPM1M, RNF227, ZBTB35, STAT1, PSMD7, CACYBP, MRPS23, ASCC1, ANAPC16, ZNF644, ALKBH2,
WDR45B, PMS1, ORMDL1, VTA1, VAPB, SCG3, NMBR, PRR3, NOL11, MRPL17, IDH3B, H4C4, GNL1, FBXO4, EZH1, CAB39, UBE2V2, PRKAB2, FAM53C, EAPP, CHD1L, CDC25C, C10orf88, AAR2, SUGP2,
OSTM1, FANCA, ARMC6, NUBP1, MZT1, COMMD1, CCT4, BORA, LCLAT1, CFDP1, SYN1, NUS1, GEMIN7, EPB41L4B, ARL2BP, ANKRD36B, AHI1, PTPN4, NCBP2AS2, NCBP2, ATP5MC2, AP3S1, MRPS31, MMAA, DDX50,
SRP54, SMARCA4, DTX2, ABT1, TVP23B, TEX14, RAD51C, GID8, DIDO1, BNIP3L, AKAP11, NT5C, MDP1, EBPL, SMARCD2, METTL5, GOLGA5, CRBN, ADI1, DHX40, TTC4, SRSF1, CPPED1, DEF6, SETD6,
FAM177A1, RNF149, CISD1, TRMT61B, TNKS2, COMMD8, SLC7A5, RAP2B, NAA20, GNPDA2, DHRS4, MSH5, HSPE1-MOB4, HSPE1, HSPD1, SDHAF3, SC5D, OPRM1, ERI1, VMP1, SNAP47, REX1BD, PTRH2, PALB2, JMJD4,
DENND6A, DCTN5, CLVS1, ACSL6, INTS12, H1-4, GSTCD, COCH, CCDC59, SPTSSA, NDUFS7, NHEJ1, RFESD, OSER1, MTX2, IMPDH2, BCL7C, SRSF2, SMPD3, SMIM26, SLC33A1, MFSD11, LOC112694756, GGA2, C14orf119,
ACIN1, USP40, UBOX5, TBC1D5, TAF1B, RNMT, FASTKD5, MIMS1, CRH, THOC3, SLC9B1, HEXA, CKMT1A, ARFGEF2, TEX10, RUVBL1, RABL2B, FRG1, EEFSEC, DPP8, TRA2B, KCTD13, ITFG2, COPB1, TTC7A,
RIF1, POLR1H, MCFD2, AEBP2, USP32, RRN3, ENTPD6, TOB1, GOLIM4, RIMOC1, HSF4, ADAM17, PFDN4, FAAP20, ERLIN1, UCKL1, RAB5IF, PYURF, PIGY, HERC3, TRMU, TMA16, NSG2, E2F3, C4B_2,
C4B, BIRC6, RBKS, FAM76B, EEF1AKMT2, CEP57, BABAM2, VARS1, TDP2, KHK, HNRNPF, FAAH, ATXN2L, ACOT13, RTL10, PIGF, NUP50, LOC100287896, LIPT2, GNB1L, CRIPT, AVPI1, ZNF706, PDRG1, NPM1,
MPHOSPH6, MAPK1IP1L, FBXL17, SLX9, TULP3, SEH1L, RAB18, PSMA6, NEK3, EIF3B, TAF5, PA2G4, IQCB1, EAF2, ARF6, XKR4, STEAP1, HHIPL1, CCDC85C, CC2D1A, BRME1, ZNF232, TACO1, SRSF6, RPS7,
MYH7B, GSS, AHCYL1, ACY1, FAABTP, MRPL21, IGHMBP2, C6orf89, BUD13, ATP7B, ALG11, ZNF219, TMEM177, RRP1, RBL1, PRDM10, ARPC2, UTS2R, PKLR, PDHB, YARS1, VCPKMT, UBA2, TNFRSF21, S100PBP,
TRIAP1, SUN2, DDX39B, SSBP1, POLR2J3, NCBP3, TSLIG3A, EEA1, NDUFAB1, MBIP, DHRS4L1, CUL9, CAMLG, YAE1, UBR4, SOS1, PRPF6, PPARD, ZNF770, ZGPAT, TAF3, RPL27, RAMAC, MCOLN1, ARFRP1,
TMX4, TM7SF3, RGPD8, RGPD6, RGPD5, PTGES3, PHF20, LNPK, LARP1, HMGN3, ZNF343, ZFAND5, DCUN1D5, EPS8, MESP2, LOC110384692, C4A, ALDOA, PFN4, NDUFAF1, DCLRE1C, SPMIP6, APMAP, ZSCAN9, SLC35A3,
SDR39U1, P4HA1, MEST, KIF16B, FAM8A1, DLD, ZNF280D, UCHL5, TMEM230, RSAD1, RO60, PPM1H, KIAA1586, SMG1, PARL, FUS, STXBP2, POR, METTL8, DCAF17, NAGA, MEMO1, CHEK1, ASAH1, XPO5,
TEFM, STEAP2, UQCC5, POLH, PGAM5, NAE1, C6orf136, B4GALNT1, ATG10, WDFY1, CDC50A, SIRT1, RUNDC3A, KANK1, GOLGA8A, CTXN2, SCG2, FBXW2, NFATC3, FOCAD, SMC5, PDS5A, KHDRBS1, H4C8, FANCD2,
TSLIG3C, ARL14EP, UGDH, SPHK1, SLC3A2, RPS6, RAB3GAP2, PGP, FAM3C, ETV3, ELOVL3, ZNG1F, TRPM7, NFKBIA, MARCHF8, ITGB1, H4C2, CFL2, AKAP9, ZNF438, UNC50, SUPT5H, PSME3, PSMD9, PDE12,
HPD, COA5, C17orf75, AGL, MKRN1, ZNF341, RMND1, PMPCA, ENTR1, COQ9, CIAPIN1, DCPH1, UBFD1, GOSR2, EARS2, CFAP20, AFF4, MFAP3, ITGB3BP, GALK2, FAM114A2, EFCAB7, CAPRIN2, ATG7, TOLLIP,
TMEM179, MAZ, EFTUD2, CWC25, DNAAF19, ZER1, NUCLEOLIN, HAL, TK1, SIGMAR1, SF3B6, POLR3D, HS1BP3, ZNF3, NT5DC1, MRPS18C, L3HYPDH, JKAMP, HELQ, TTI1, RPRD1B, KRR1, FERMT1, CRY2, TBC1D32
